Regulator (lncRNA or gene): LINC01518 (long independently transcribed non-coding RNA 1518)
Species: Homo sapiens
Database: LncTarD

Positively regulated targets (1):
- PIK3CA (phosphatidylinositol-4,5-bisphosphate 3-kinase catalytic subunit alpha): Oesophageal squamous cell carcinoma, ceRNA(miR-1-3p), cell proliferation(+);apoptosis process(-);PIK3CA/AKT signaling pathway(+); PMID 31810385

Negatively regulated targets (1):
- miR-216b-5p: Glaucoma, sponge, cell invasion(+);cell migration(+); PMID 33993456
